# spicules crumpled WBPhenotype:0000296

Organism: Caenorhabditis elegans
Source: WormEnrichr library Phenotypes WormBase 2018
Set type: genes associated with a phenotype

Genes (19):
mig-14 let-23 sma-2 pal-1 sma-4 egl-20 cye-1 cogc-1 sma-3 lin-49 pop-1 sos-1 mab-31 nob-1 unc-34 mig-15 mig-1 ptp-3 daf-4
